microRNA set: N-acetyllactosaminide beta-1,6-N-acetylglucosaminyltransferase activity (GO:0008109)
Species: Mus musculus
Database: miEAA, GO Annotations indirect mature

microRNAs (4):
mmu-miR-139-5p, mmu-miR-3091-5p, mmu-miR-665-3p, mmu-miR-3082-5p
